Organism: Homo sapiens
Source: ENCORI (starBase), predicted sites supported by Argonaute CLIP-seq

Targets (160):
ABCC5, ABHD13, AC004922.1, ACADVL, ACVR1, ADCY9, AFDN, AKAP1, AKAP6, AMD1, ANKRD52, ANP32A, ANP32E, APLP2, ARPC1A, ASH1L, ATP9A, BCL11A, BMI1, BNIP3L, C14orf119, C1D, CAPN15, CAPN7, CAPZA2,
CBY1, CCNL1, CCT6A, CD2AP, CEBPD, CEP350, CHMP3, CHP1, CLDND1, CNOT11, CNOT2, COL6A1, CREB1, DDX42, DHCR24, DICER1, DNAJA1, DOCK4, DOCK5, DUSP10, DUSP6, EHD2, EIF2AK1, ENAH, F3,
FAM32A, FAM8A1, FAR1, FBXO9, FGF12, FHL1, FJX1, FNIP1, FOXG1, GJA1, GNG12, GORASP2, GPRC5B, GRB10, GSPT2, GTF3A, H4C4, HAT1, HDIP1, HERPUD1, HIC2, HIGD1A, HNRNPUL2, HOXD3, IER5,
IGF1R, IGSF3, ITPRIPL2, JUNB, KAZN, KCTD12, KLF3, KMT5B, KRT18, LARP1, LIMCH1, LSM12, MAP3K2, MCFD2, MITF, MTCH1, MYH10, MYO5C, NNT, NPTX1, NRAS, NSUN2, ONECUT2, OPA3, ORMDL3,
PDS5A, PI4K2A, PLCG1, PLEKHA1, PLEKHB2, PLXNA2, PPP1R3B, PROX1, PSD3, PTPRD, QSER1, RAB11FIP4, RAB31, RBM25, RBM8A, RELCH, RGL1, RICTOR, RNF185, RPS23, RSBN1, RXRA, SDC2, SEL1L, SEMA6A,
SEPTIN4, SETD7, SKP1, SMG1, SMURF1, SNTB2, SOX11, SOX21, SPEN, SPN, SRSF6, SSH2, SUCO, TASOR, TMED4, TMX3, TNRC6A, TSPAN17, TTLL11, UBE2L3, USP6NL, VPS26A, WDR55, WIPI2, XIAP,
ZBTB37, ZBTB38, ZBTB6, ZFHX3, ZMAT3, ZNF281, ZNF530, ZNF625, ZNF667, ZNF786

microRNA: hsa-miR-450a-5p
